female-restricted syndromic X-linked intellectual disability 99
Homo sapiens, Alliance of Genome Resources disease annotations

A syndromic X-linked intellectual disability characterized by delayed psychomotor development, mild to moderate intellectual disability, and a wide range of additional congenital anomalies that has material basis in heterozygous mutation in the USP9X gene on chromosome Xp11.4.

Identifier: DOID:0112025
Synonyms: MRXS99F; syndromic X-linked intellectual developmental disorder 99, female-restricted; syndromic X-linked mental retardation 99, female-restricted; X-linked female restricted facial dysmorphism-short stature-choanal atresia-intellectual disability
Parent terms: is a syndromic X-linked intellectual disability; is a X-linked dominant disease
Evidence codes: IAGP association of genotype and phenotype

Associated genes (1):
- USP9X (ubiquitin specific peptidase 9 X-linked): implicated, IAGP
